# ZNF341

Organism: Homo sapiens
Source: miEAA, NPInter mature

microRNAs (10):
- hsa-miR-3139
- hsa-miR-612
- hsa-miR-767-3p
- hsa-miR-708-3p
- hsa-miR-1271-5p
- hsa-miR-28-3p
- hsa-miR-96-3p
- hsa-miR-486-3p
- hsa-miR-616-3p
- hsa-miR-1224-3p
